Organism: Homo sapiens
Source: miEAA, miRTarBase mature

microRNAs (43):
hsa-miR-1206 hsa-miR-124-3p hsa-miR-124-5p hsa-miR-1245b-5p hsa-miR-1295a hsa-miR-186-5p hsa-miR-196a-5p hsa-miR-216b-5p hsa-miR-218-5p hsa-miR-302c-5p hsa-miR-3120-3p hsa-miR-3142 hsa-miR-3143 hsa-miR-369-3p hsa-miR-374c-5p hsa-miR-375-3p hsa-miR-3927-3p hsa-miR-3935 hsa-miR-4289 hsa-miR-4650-5p hsa-miR-4720-3p hsa-miR-4747-3p hsa-miR-4804-3p hsa-miR-493-3p hsa-miR-543
hsa-miR-548ag hsa-miR-548ai hsa-miR-548ba hsa-miR-548m hsa-miR-551a hsa-miR-551b-3p hsa-miR-5696 hsa-miR-570-5p hsa-miR-5704 hsa-miR-579-3p hsa-miR-655-3p hsa-miR-664b-3p hsa-miR-6728-3p hsa-miR-6739-3p hsa-miR-6831-5p hsa-miR-6853-3p hsa-miR-8064 hsa-miR-8485

microRNA set: MAP3K21
